ELF5 23300383 CHIPSEQ T47D HUMAN
Homo sapiens, ChEA3, literature ChIP-seq library

Content: genes bound by the factor in one published ChIP-seq study

Putative targets (976):
AADAT, ABCA15P, ABCA4, ABHD2, ABTB2, ACBD5, ACER3, ACOT2, ACOT4, ACOX1, ACSL3, ADAM10, ADAM18, ADGRA1, ADGRF1, ADGRL4, ADIPOR2, ADORA2A, ADPRHL1, AFF4, AGAP1, AGGF1, AHRR, AIFM1, AK2P2,
AKR1E2, ALDOA, ALG3, ALKAL1, ALPK1, ALPL, AMN1, ANK3, ANKK1, ANKRD13A, ANKRD35, ANKRD42, ANKRD46, ANKRD49, ANKZF1, ANO6, ANXA11, ANXA3, AP3B1, AP3M1, APOD, APP, AQR, ARF6, ARHGAP19,
ARHGAP32, ARHGEF3, ARID5B, ARL15, ARMCX4, ARPC5L, ASAP1, ASB1, ASB7, ASF1A, ASIC1, ASIP, ASPH, ATF7, ATP6V0D1, ATP6V1D, ATP6V1H, ATP9A, AVPR2, AZIN2, BAZ1A, BAZ2A, BCAS4, BCL3, BDH1,
BEGAIN, BIRC2, BMP7, BMS1, BRD9, BRSK2, BTAF1, BTG4, C1GALT1, C2CD3, C2CD5, C3AR1, CAB39, CABP1, CALCOCO1, CALD1, CAMK1D, CAPN13, CAPNS1, CARMIL1, CBR4, CCAR2, CCDC26, CCDC6, CCDC63,
CCDC90B, CCN4, CCNJ, CCNL1, CCNT1, CCNYL2, CD36, CD5, CD55, CDC42SE2, CDK6, CEBPZ, CELF2, CEMIP, CENPH, CEP120, CEP152, CEP250, CFL1, CHCHD2, CHCHD5, CHFR, CHMP4B, CHN2, CHRM1,
CHST4, CHSY1, CIMAP1A, CISD1, CISH, CLDN17, CLEC3A, CLINT1, CMTM7, CNOT6L, COL2A1, COMMD9, COPB2, COPS2, COQ3, COX5B, COX7C, CPEB3, CPSF6, CPT1A, CRABP2, CRCP, CREB3L1, CRKL, CRTC2,
CRTC3, CSF1, CTNND1, CTSD, CTTNBP2NL, CUEDC1, CWH43, CYB561A3, CYB5R2, CYP11B2, CYP2E1, CYP4X1, DAB2, DBNDD2, DCAF11, DCUN1D4, DDIT3, DDOST, DDX21, DDX23, DDX27, DEF6, DELE1, DENND1A, DENND1B,
DEPDC4, DERA, DET1, DHRS1, DHX15, DHX33, DHX35, DHX37, DHX8, DLX3, DMAP1, DMTF1, DMXL2, DNAJC14, DNM1L, DNPEP, DOP1B, DPAGT1, DPP9, DPY19L4, DPYSL3, DUSP5, DYNLRB1, DYNLRB2, EAPP,
ECSIT, ECT2, EDN1, EEF1A1, EFR3A, EGFLAM, EGFR, EHF, EIF1AD, EIF1B, EIF2AK1, EIF2B5, EIF3H, EIF4EBP1, EIF6, ELF2, ELK3, ELOCP3, ELOVL5, ELOVL6, EMB, ENDOD1, ENSA, EOMES, EPN3,
ERBIN, ERC2, ERGIC2, ERH, ERLIN2, ESRP2, ESYT1, EVX1, EXD3, EXOC2, EXPH5, F11R, FADD, FAIM2, FAM135B, FAM169BP, FAM180A, FAM76B, FANCF, FASTKD5, FBN1, FBXL9P, FBXO32, FBXO34, FBXO38,
FBXO5, FBXW8, FCGR2A, FCHSD1, FFAR4, FGD6, FGFR1, FIBP, FIS1, FKBP14, FKBP1A, FKBP3, FKBP4, FMO4, FMO5, FNIP2, FNTA, FOXA1, FOXC1, FOXD2, FOXP4, FRAT2, FRG1, FRMPD2, FTMT,
FUNDC1, FYRD1, FZD1, FZD8, G2E3, G3BP1, GABPA, GABPB1, GARS1, GCC2, GCOM1, GDF10, GEN1, GFM2, GFPT2, GGA1, GHR, GLI4, GMFB, GNB3, GNB4, GPATCH4, GPBP1, GPC6, GPR108,
GPR179, GPR84, GPRIN2, GPSM1, GPX8, GRB2, GRB7, GREM2, GRIK4, GRM4, GRPEL2, GSDMA, GSDMC, GSTCD, GSTO2, GTF2F2, GTPBP4, GTSE1, GUCY1A2, GUSBP4, HARS1, HAS2, HCN1, HDDC2, HDDC3,
HEATR1, HFM1, HIC1, HIGD2A, HIGD2B, HILPDA, HINFP, HINT1, HMBOX1, HMHB1, HNMT, HNRNPF, HPS5, HPS6, HSH2D, HSPA4, HSPA8, HSPE1, HUNK, IDH3A, IER2, IFNLR1, IFT140, IGF1R, IGSF9,
IKBKB, IKZF4, IL18, IL9, IMPA1, ING1, INO80C, INTS4, INTS6L, IPO8, IRAK4, IRF1, IRS2, ISG20L2, ITGAV, ITPKB, IVD, JOSD2, JRK, JUN, JUNB, KANSL3, KAT6A, KAZALD1, KCNJ9,
KCNV1, KDM5A, KHDRBS2, KIF11, KIF13B, KIF16B, KIF3B, KLC2, KLF10, KLHL20, KMT2C, KNTC1, KRT17, KRT36, KRT8, KYNU, LAMA5, LAMP1, LAS1L, LEAP2, LFNG, LHPP, LIFR, LIMA1, LINC00029,
LINC00173, LITAF, LMAN2, LMNB2, LMX1B, LNX1, LPCAT1, LPIN2, LPXN, LRATD2, LRFN5, LRTM2, LSG1, LSM3, LTC4S, LTN1, LUC7L, LUZP6, LYN, LYZL6, MAF1, MAK, MAL2, MALAT1, MAML3,
MAPK13, MAPK1IP1L, MCAT, MCL1, MCM3AP, ME3, MED13L, MED23, MED30, MED4, MED7, MEF2A, MEF2C, MEF2D, MEGF8, MEIS2, METTL2B, MFAP3L, MFSD2A, MGST1, MID1, MIPEP, MIR4453HG, MKKS, MKLN1,
MKRN3, MLLT3, MLPH, MOCS3, MON1B, MON2, MORC3, MORF4L2, MPDZ, MPHOSPH6, MPPED2, MRFAP1, MROH5, MRPL1, MRPL24, MRPL44, MRPL52, MRPL53, MRPS23, MSL1, MTA2, MTDH, MTFR2, MTIF2, MTMR9,
MUSK, MX1, MXD3, MXRA8, MYC, MYCBP, MYEOV, MYL12B, MYO18A, MYOF, NAA35, NAA60, NAALADL2, NABP2, NAIF1, NAT1, NAXD, NCAM2, NCBP2, NCOA3, NCOA4, NCR2, NDC1, NDFIP2, NDRG1,
NDUFA2, NDUFAF1, NDUFV1, NEK10, NEMF, NFE2L2, NFIA, NFKB1, NFKB2, NHERF1, NLGN1, NLN, NME1, NME9, NOB1, NOC3L, NOD1, NOL10, NOP10, NOTCH1, NPAS4, NPM3, NPY1R, NPY4R, NR2F1,
NR4A2, NRARP, NSD3, NSUN3, NTM, NTN4, NUDT18, NUDT5, ODF2, ONECUT1, OPCML, OR2F1, OR2J1, OR4A5, OR4C46, OR4D9, OR4F6, OR4Q3, OR8B8, OR8U1, OR9K2, OSR1, OTUB1, OXR1, PARG,
PAX7, PBOV1, PBX3, PCBP2, PCDHB2, PCM1, PCYT1A, PDE12, PER2, PERP, PEX12, PEX2, PEX26, PFDN5, PFKFB3, PGBD4, PGM5, PHACTR1, PHF1, PHF8, PIAS2, PIBF1, PIGB, PIGC, PIGT,
PIM3, PIP, PLAC8, PLAGL1, PLEKHA6, PLEKHA8P1, PLPP2, PLXND1, PMF1, PMP2, PMS2CL, PNN, POLD4, POTEA, POU5F1B, POU6F2, PPARD, PPIP5K2, PPP1CC, PPP1R9B, PPP2R1A, PPP2R3C, PREP, PRICKLE2, PRKAG2,
PRKCB, PRKCH, PRPF6, PRR5, PRRC2B, PRSS27, PSCA, PSEN2, PSKH2, PSMA4, PSMA6, PSMC3, PSMF1, PTCD2, PTGES, PTGFRN, PTPN12, PTPN3, PTPRJ, PURB, PYGB, PYM1, PYROXD1, RAB26, RAB2A,
RAD50, RAD51B, RAG2, RAI14, RALY, RAP2A, RAPGEF3, RARA, RASAL1, RASGEF1A, RASSF3, RB1CC1, RBBP5, RBM22, RBM34, RBM4B, RBSN, RC3H1, RCC2, RDH10, REEP3, RERG, REXO4, RFTN1, RFX2,
RGS9, RHBDD2, RHOC, RHOH, RIMBP2, RIPK1, RLF, RNF11, RNF139, RNF146, RNF217, RNPEP, ROCK1, RPH3A, RPL29, RPL32, RPL35, RPL37, RPS19, RPS20, RPS24, RPS3, RPS6KC1, RPS7, RRM2B,
RRS1, RSPH1, RSPH3, RSU1, RTCA, RTKN2, RUBCN, RUNX1, RUNX2, RUVBL2, S100A9, S1PR3, SACK1C, SACK1H, SACM1L, SAGE1, SAP18, SARAF, SBNO2, SCAF11, SCAF4, SCAF8, SCAND1, SCFD1, SCN11A,
SCNM1, SCOC, SCRN1, SCYL3, SDCBP, SDHD, SEC11B, SEC24C, SEC61G, SECISBP2, SECISBP2L, SELL, SEMA3E, SEMA4B, SEMA6A, SENP8, SERP1, SERTAD4, SET, SF3A3, SF3B2, SF3B5, SFPQ, SHB, SIGLEC16,
SIL1, SIPA1L3, SLC12A2, SLC16A14, SLC17A4, SLC1A1, SLC25A14, SLC29A2, SLC2A1, SLC2A9, SLC30A6, SLC33A1, SLC43A3, SLC45A4, SLC48A1, SLC7A11, SLC9A3, SLC9A8, SLCO1C1, SLITRK5, SMARCA2, SMARCAL1, SMARCD2, SMG7, SMS,
SMYD2, SNAPC1, SNHG11, SNORA13, SNPH, SNRPA1, SNRPB2, SNTB1, SNX16, SNX19, SOCS4, SOX10, SP1, SPATA12, SPINK4, SPPL2A, SPRED2, SPRYD3, SPTBN2, SPTLC2, SRCIN1, SRPRA, SRSF5, SRXN1, SSBP2,
SSH3, ST3GAL1, ST3GAL4, ST6GALNAC1, ST6GALNAC4, ST8SIA6, STAM2, STARD10, STARD4, STK24, STMN2, STMN3, STN1, STX19, STX3, STX5, STXBP2, STXBP6, STYXL1, SUDS3, SULF1, SUPT4H1, SVIL, SVIP, SVOP,
SYF2, SYNJ1, SYNJ2, SYPL1, SYS1, SYT12, SYT15, TACO1, TADA2A, TADA3, TAF2, TAF7, TBC1D9, TBL1XR1, TBPL1, TC2N, TCP11, TDP1, TEAD4, TECTA, TENM2, TERC, TFRC, TGM2, THAP1,
THRB, THSD4, TIMM10, TIMM8B, TKFC, TLCD5, TLE1, TLE3, TM9SF2, TMBIM1, TMBIM4, TMEM123, TMEM126B, TMEM135, TMEM174, TMEM200A, TMF1, TNFSF10, TNIP1, TNRC18, TNS2, TNS3, TOB1, TOMM40L, TP53I11,
TPBG, TPD52L2, TPTE, TRAPPC3, TRAPPC6B, TRAPPC9, TRHR, TRIL, TRIM11, TRIM48, TRIM55, TRIM7, TRIM8, TRIP4, TRUB1, TRUB2, TSEN54, TSSC4, TTC14, TTC9, TTF1, TTTY11, TUBA1A, TXNRD1, UACA,
UAP1, UBALD2, UBE2E2, UBE2L3, UBL7, UCA1, ULK4, UNC45B, UNC5CL, URB2, USP3, USP35, USP43, USP44, UST, UTP18, UTP23, UTP3, UVSSA, VASN, VASP, VDAC1, VESTAR, VGLL4, VIPR1,
VPS13B, VPS25, VPS37B, VPS41, VTCN1, WAPL, WASF3, WDR24, WDR43, WDR55, WDR74, WNT5A, WTIP, WWC1, WWP1, XAGE3, XG, XKR7, XRCC5, YAP1, YARS2, YEATS2, YIPF2, YTHDF3, YWHAB,
ZBED5, ZBTB38, ZBTB40, ZBTB45, ZC3H10, ZC3H12C, ZCCHC10, ZDHHC14, ZDHHC5, ZFTA, ZHX2, ZKSCAN1, ZKSCAN5, ZMAT2, ZMAT3, ZMYM4, ZMYND8, ZNF148, ZNF250, ZNF252P, ZNF254, ZNF335, ZNF341, ZNF383, ZNF469,
ZNF488, ZNF490, ZNF496, ZNF529, ZNF569, ZNF579, ZNF595, ZNF608, ZNF618, ZNF623, ZNF664, ZNF668, ZNF675, ZNF680, ZNF703, ZNF710, ZNF713, ZNF716, ZNF74, ZNF750, ZNF823, ZNF846, ZNRF2, ZRANB2, ZSCAN20,
ZXDA
